Organism: Homo sapiens
Source: DSigDB
Evidence: ChEMBL activity

Targets (1):
- NFE2L2 (NFE2 like bZIP transcription factor 2): Potency 13.0 nM

Compound: Cladribine
